Organism: Mus musculus
Source: Gene Ontology annotations
Aspect: molecular function
Evidence codes: IEA electronic annotation; ISO sequence orthology; ISS sequence or structural similarity

Genes annotated directly (4):
- Adora1 (adenosine A1 receptor): enables, ISO; IEA
- Oxgr1 (oxoglutarate (alpha-ketoglutarate) receptor 1): enables, ISO PMID:15001573
- Oard1 (O-acyl-ADP-ribose deacylase 1): enables, ISS; IEA; ISO
- Ada (adenosine deaminase): enables, ISO

GO term: purine nucleoside binding
Binding to a purine nucleoside, a compound consisting of a purine base linked either to ribose or deoxyribose.
Identifier: GO:0001883
Parent terms: is a nucleoside binding
